Organism: Homo sapiens
Source: CellMarker 2.0
Tissue: Colorectum
Condition: Colorectal Cancer

Marker genes (2):
- KIT (KIT proto-oncogene, receptor tyrosine kinase): experiment (PMID 34553223)
- KLRB1 (killer cell lectin like receptor B1): experiment (PMID 34553223)

Cell type: Mucosa-associated invariant T (MAIT) cell, Colorectum, Colorectal Cancer
Cell Ontology: CL:0000940
Papers: Integrating single-cell datasets with ambiguous batch information by incorporating molecular network features. Briefings in bioinformatics 2021 (PMID 34553223)
